Organism: Macaca mulatta
Source: Gene Ontology annotations
Aspect: molecular function
Evidence codes: IBA biological aspect of ancestor; IEA electronic annotation

Genes annotated directly (1):
- RPE (ribulose-5-phosphate-3-epimerase): enables, IEA; IBA

GO term: D-ribulose-phosphate 3-epimerase activity
Catalysis of the reaction: D-ribulose 5-phosphate = D-xylulose 5-phosphate.
Identifier: GO:0004750
Parent terms: is a racemase and epimerase activity, acting on carbohydrates and derivatives
